Organism: Homo sapiens
Source: Enrichr library DSigDB
Set type: genes related to a drug: targets, kinase assay hits, perturbation signatures and literature links
Resource: http://tanlab.ucdenver.edu/DSigDB/DSigDBv1.0/

Genes (24):
IDH1, MDM2, ATXN2, TDP1, PAX8, GMNN, IKBKB, CYP19A1, AR, CFTR, ALDH1A1, SMAD3, STK33, IL1B, ATAD5, DRD3, TP53, CYP1A2, RELA, STAT6, EHMT2, MITF, MDM4, VDR

Set: parthenolide TTD 00010048
